Therapeutic Target Database, successful target

Drugs by highest clinical status
Approved: Theophylline (antagonist)
Phase 2: NIR178 (antagonist); DIADENOSINE TETRAPHOSPHATE (modulator)
Terminated: M-216765 (modulator)
Investigative: 8-sulfophenyl theophylline (antagonist); SPT (antagonist); GNF-PF-2224 (antagonist)

Class: GPCR rhodopsin
Synonyms: P1 receptor
Target: Adenosine receptor (ADOR)
